Cell type: Dermal condensate branch cell, Hair follicle
Species: Mus musculus
Database: CellMarker 2.0
Papers: Single-cell Transcriptome Profiling reveals Dermal and Epithelial cell fate decisions during Embryonic Hair Follicle Development. Theranostics 2020 (PMID 32685006)
Tissue: Hair follicle
Condition: normal

Marker genes (8):
- Hes1 (hes family bHLH transcription factor 1): experiment (PMID 32685006)
- Sox2 (SRY (sex determining region Y)-box 2): experiment (PMID 32685006)
- Foxp1 (forkhead box P1): experiment (PMID 32685006)
- Foxd1 (forkhead box D1): experiment (PMID 32685006)
- Prdm1 (PR domain containing 1, with ZNF domain): experiment (PMID 32685006)
- Gli1 (GLI-Kruppel family member GLI1): experiment (PMID 32685006)
- Sox9 (SRY (sex determining region Y)-box 9): experiment (PMID 32685006)
- Sox18 (SRY (sex determining region Y)-box 18): experiment (PMID 32685006)
